Organism: Mus musculus
Source: Alliance of Genome Resources disease annotations
Evidence codes: IEA electronic annotation

Associated genes (1):
- Zbtb18 (zinc finger and BTB domain containing 18): implicated via orthology, IEA based on ZBTB18 (Hsa)

Disease: autosomal dominant intellectual developmental disorder 22
An autosomal dominant intellectual developmental disorder that has material basis in an autosomal dominant mutation of the ZBTB18 gene on chromosome 1q44.
Identifier: DOID:0070052
Synonyms: autosomal dominant mental retardation 22; autosomal dominant non-syndromic intellectual disability 22; intellectual disability, autosomal dominant 22; MRD22
Parent terms: is a autosomal dominant intellectual developmental disorder; is a chromosomal deletion syndrome; is a Multiple Abnormalities
